Organism: Mus musculus
Source: Alliance of Genome Resources disease annotations
Evidence codes: IEA electronic annotation

Associated genes (9):
- Optn (optineurin): marker via orthology, IEA based on OPTN (Hsa)
- Sil1 (SIL1 nucleotide exchange factor): implicated via orthology, IEA based on SIL1 (Hsa)
- Casp7 (caspase 7): implicated via orthology, IEA based on CASP7 (Hsa)
- Pitrm1 (pitrilysin metallepetidase 1): implicated via orthology, IEA based on CYM1 (Sce)
- Prkcg (protein kinase C, gamma): implicated via orthology, IEA based on PRKCG (Hsa)
- Atxn10 (ataxin 10): implicated via orthology, IEA based on ATXN10 (Hsa)
- Tbp (TATA box binding protein): implicated via orthology, IEA based on TBP (Hsa)
- Ppp2r2b (protein phosphatase 2, regulatory subunit B, beta): implicated via orthology, IEA based on PPP2R2B (Hsa)
- Cacna1a (calcium channel, voltage-dependent, P/Q type, alpha 1A subunit): marker via orthology, IEA based on CACNA1A (Hsa) | implicated via orthology, IEA based on CACNA1A (Hsa)

Further genes annotated to more specific terms (195):
Ppp2r2c, Ifng, Atxn1, Wdr81, Aptx, Lage3, Polg2, Setx, Pnkp, mt-Atp6, Trp53rkb, Tardbp, Cacna1g, Hdac4, Snx14, Slc9a1, Kif1c, Tubb4b, Itpr3, Pmpca, Cacna1b, Bax, Kcnma1, Tdp2, Uba5,
Sacs, Slc1a6, Grid2, Ankfy1, Hspa2, Atg7, Kars1, Sptb, Rnf216, Trpc3, Il6, Atp2b3, Top1mt, Kcnc3, Tdp1, S100b, Cacna2d2, Ppp2r2d, Trp73, Kcnd3, Becn1, Wwox, Tbpl2, Afg3l2, Coa7,
mt-Nd1, Atg5, Agtr1b, Slc1a3, Pdyn, Tubb6, Msto1, Trp53, Th, Pum1, Nup133, Trp53rka, Ttbk2, Zfhx2, Rpgrip1l, Afg3l1, Atxn2, Vwa3b, Camta1, Pld3, Ift140, Vldlr, Elovl4, Atxn7l2, Atm,
Itm2b, Slc18a2, Cacna1e, Stub1, Tubb5, Bean1, Sptbn4, Skor2, Tubb2b, Wdr73, Wdr4, Atp8a2, Tubb3, Grm1, Atxn2l, Tuba4a, Gfpt1, Sptbn1, Snx13, Gfpt2, Zfhx4, Slc1a1, Gon7, Coq8b, Vamp1,
Rfc1, Ufm1, Coq4, Caprin1, Pnpla7, Cacnb4, Dnmt1, Thg1l, Cwf19l1, Ppp2r2a, Fxn, Xrcc1, Atxn7, Tgm6, Itpr1, Pcna, Frmd4a, Fgf14, Mtpap, Bak1, Atn1, Vps13c, Dab1, Ca8, Aars2,
Aars1, Vps41, Atxn3, Bik, Pik3r5, Yrdc, Zfhx3, Nptx1, Tprkb, Gemin5, Twnk, Osgep, Atcay, Tbpl1, Nup107, Nop56, Pnpla6, Dnajc19, Gdap2, Mme, Sptbn2, Brf1, Polr3b, Aco2, Rab3a,
L2hgdh, Atxn1l, Mre11a, Tubb2a, Pnpt1, Rere, Atr, Emc1, Hspa1l, Eef2, Samd9l, Slc1a5, Snx25, Tpp1, Slc1a7, Agtr1a, Hspa8, Prdx3, Tubb1, Hspa1b, Mars2, Thap11, Syne1, Tmem240, Coq8a,
Elovl5, Scyl1, Nkx6-2, Syt14, Abcb7, Ttpa, Fat2, Vps13d, Polg, Il2, Chp1, Itpr2, Ano10, Vps11, Tubb4a, Rubcn, Ccdc88c, Trp63, Vps13a, Slc1a4

Disease: primary cerebellar degeneration
A heterogenous group of degenerative syndromes marked by progressive cerebellar dysfunction either in isolation or combined with other neurologic manifestations. Sporadic and inherited subtypes occur. Inheritance patterns include autosomal dominant, autosomal recessive, and X-linked.
Identifier: DOID:9277
Synonyms: corticostriatal spinal degeneration; corticostriatal-spinal degenerations; Early Onset Cerebellar Ataxia; Familial Spinocerebellar Degeneration; familial spinocerebellar degenerations; Hereditary Spinocerebellar Degeneration
Parent terms: is a neurodegenerative disease; is a cerebellar disease; is a spinal cord disease; is a Nervous System Heredodegenerative Disorders
Child terms with annotated genes: infantile cerebellar-retinal degeneration (1); neurodevelopmental disorder with cerebellar atrophy and motor dysfunction (1); cerebellar atrophy, developmental delay, and seizures (1); cerebellar atrophy with seizures and variable developmental delay (1); autosomal recessive spinocerebellar ataxia 2 (1); autosomal recessive spinocerebellar ataxia 19 (1); Galloway-Mowat syndrome (11); cerebellar atrophy, visual impairment, and psychomotor retardation (1); Friedreich ataxia (4); olivopontocerebellar atrophy (10); Spinocerebellar Ataxias (187)
